# Tyrosine Hydroxylase Deficiency

Organism: Rattus norvegicus
Source: SMPDB, Enrichment Map gene sets
Note: members projected from human orthologs

Genes (2):
Ddc Th

Identifier: SMP0000497
